POL30 (proliferating cell nuclear antigen)
Saccharomyces cerevisiae, TFLink, small- and large-scale evidence

Targets (38):
- TCB3 (Tcb3p)
- GPD2 (glycerol-3-phosphate dehydrogenase (NAD(+)) GPD2)
- RRM3 (DNA helicase)
- FAA3 (long-chain fatty acid-CoA ligase FAA3)
- MIC19 (Mic19p)
- ZRC1 (Zn(2+) transporter ZRC1)
- KEL3 (Kel3p)
- CDA1 (chitin deacetylase CDA1)
- FUM1 (fumarase FUM1)
- RCE1 (CAAX prenyl protease)
- MPT5 (Mpt5p)
- TY1A-ML1
- TY1B-ML1
- SGO1 (Sgo1p)
- YRF1-5 (Y' element ATP-dependent helicase protein 1 copy 5)
- HXT2 (hexose transporter HXT2)
- ERC1 (Erc1p)
- HTB2 (histone H2B)
- GCN20 (putative AAA family ATPase GCN20)
- NUP192 (Nup192p)
- UTR5 (Utr5p)
- HOG1 (mitogen-activated protein kinase HOG1)
- POL5 (DNA-directed DNA polymerase)
- SKI6 (exosome non-catalytic core subunit SKI6)
- ARP7 (Arp7p)
- CDC42 (Rho family GTPase CDC42)
- VHR1 (Vhr1p)
- TY4A-J
- PRP24 (U6 snRNP complex subunit PRP24)
- TOR2 (phosphatidylinositol kinase-related protein kinase TOR2)
- PRM15 (phosphoribomutase PRM15)
- ECM15 (Ecm15p)
- TEF1 (translation elongation factor EF-1 alpha)
- DCV1 (Dcv1p)
- XKS1 (xylulokinase)
- HTS1 (histidine--tRNA ligase)
- MAM3 (Mam3p)
- MCM3 (MCM DNA helicase complex subunit MCM3)
